Gene set: prox1
Species: Homo sapiens
Database: Harmonizome dataset GeneRIF Biological Term Annotations
Description: prospero homeobox 1. The protein encoded by this gene is a member of the homeobox transcription factor family. Members of this family contain a homeobox domain that consists of a 60-amino acid helix-turn-helix structure that binds DNA and RNA. The protein encoded by this gene is conserved across vertebrates and may play an essential role during development. Altered levels of this protein have been reported in cancers of different organs, such as colon, brain, blood, breast, pancreas, liver and esophagus. Alternative splicing results in multiple transcript variants. [provided by RefSeq, Jul 2012] (NCBI Entrez Gene Database, 5629)
Set type: biological term
Association: gene-biological term associations from literature-supported statements describing functions of genes
Measurement: association by literature curation

Genes (26):
- ABCG2 (ATP binding cassette subfamily G member 2 (JR blood group))
- BMI1 (BMI1 proto-oncogene, polycomb ring finger)
- CEACAM1 (CEA cell adhesion molecule 1)
- CYP7A1 (cytochrome P450 family 7 subfamily A member 1)
- FLT4 (fms related receptor tyrosine kinase 4)
- FOXC2 (forkhead box C2)
- HDAC3 (histone deacetylase 3)
- HNF4A (hepatocyte nuclear factor 4 alpha)
- HOXD8 (homeobox D8)
- IFNG (interferon gamma)
- IL3RA (interleukin 3 receptor subunit alpha)
- KDM1A (lysine demethylase 1A)
- LYVE1 (lymphatic vessel endothelial hyaluronan receptor 1)
- MADD (MAP kinase activating death domain)
- NFKB1 (nuclear factor kappa B subunit 1)
- NOTCH1 (notch receptor 1)
- NR1I2 (nuclear receptor subfamily 1 group I member 2)
- NR2F2 (nuclear receptor subfamily 2 group F member 2)
- PDGFRB (platelet derived growth factor receptor beta)
- PROM1 (prominin 1)
- PROX1 (prospero homeobox 1)
- SLC30A8 (solute carrier family 30 member 8)
- TP53 (tumor protein p53)
- TWIST1 (twist family bHLH transcription factor 1)
- VEGFC (vascular endothelial growth factor C)
- WNT5A (Wnt family member 5A)
